Organism: Homo sapiens
Source: Harmonizome dataset HMDB Metabolites of Enzymes
Set type: metabolite
Association: protein-metabolite associations by manual literature curation
Measurement: association by literature curation

Genes (34):
- MGLL (monoglyceride lipase)
- CES1 (carboxylesterase 1)
- CPT2 (carnitine palmitoyltransferase 2)
- PNLIP (pancreatic lipase)
- LPL (lipoprotein lipase)
- PNPLA4 (patatin like domain 4, phospholipase and triacylglycerol lipase)
- PNLIPRP1 (pancreatic lipase related protein 1)
- DGAT1 (diacylglycerol O-acyltransferase 1)
- PNLIPRP2 (pancreatic lipase related protein 2 (gene/pseudogene))
- APOA1 (apolipoprotein A1)
- DGAT2 (diacylglycerol O-acyltransferase 2)
- P4HB (prolyl 4-hydroxylase subunit beta)
- LIPG (lipase G, endothelial type)
- MOGAT1 (monoacylglycerol O-acyltransferase 1)
- CD36 (CD36 molecule (CD36 blood group))
- LIPA (lipase A, lysosomal acid type)
- APOA5 (apolipoprotein A5)
- APOC3 (apolipoprotein C3)
- LIPF (lipase F, gastric type)
- MTTP (microsomal triglyceride transfer protein)
- APOE (apolipoprotein E)
- CEL (carboxyl ester lipase)
- LIPE (lipase E, hormone sensitive type)
- SLC27A1 (solute carrier family 27 member 1)
- CPT1A (carnitine palmitoyltransferase 1A)
- PLB1 (phospholipase B1)
- MOGAT3 (monoacylglycerol O-acyltransferase 3)
- APOB (apolipoprotein B)
- MOGAT2 (monoacylglycerol O-acyltransferase 2)
- CPT1B (carnitine palmitoyltransferase 1B)
- LIPC (lipase C, hepatic type)
- PNPLA3 (patatin like domain 3, 1-acylglycerol-3-phosphate O-acyltransferase)
- CETP (cholesteryl ester transfer protein)
- APOA4 (apolipoprotein A4)

Gene set: TG(22:1(13Z)/18:4(6Z,9Z,12Z,15Z)/18:2(9Z,12Z))
Link: http://www.hmdb.ca/metabolites/HMDB51818
